ligand-gated monoatomic ion channel activity (GO:0015276)
Mus musculus, miEAA, GO Annotations indirect mature

microRNAs (15):
mmu-miR-466i-5p, mmu-miR-466l-5p, mmu-miR-204-5p, mmu-miR-466j, mmu-miR-19b-3p, mmu-miR-466k, mmu-miR-466d-5p, mmu-miR-466m-5p, mmu-miR-669m-5p, mmu-miR-15a-5p, mmu-miR-24-3p, mmu-miR-19a-3p, mmu-miR-466h-5p, mmu-miR-34b-5p, mmu-miR-466n-5p
